DES (Homo sapiens): relations recorded in curated interaction databases

DES interacts with ABTB2 (BioGRID) [PMID 33961781]; ADSS1 (BioGRID) [PMID 33961781]; ANLN (BioGRID) [PMID 31586073]; ATF2 (IntAct) [PMID 22304920]; AURKB (BioGRID/HPRD) [PMID 12686604, 31586073]; BAG5 (IntAct/BioGRID) [PMID 32296183]; BMI1 (IntAct) [PMID 34316702]; BMPR2 (BioGRID) [PMID 33961781]; BRCA1 (BioGRID) [PMID 25184681]; C1orf216 (IntAct/BioGRID) [PMID 32296183]; CAPN1 (BIND/BioGRID/HPRD) [PMID 12358155]; CARM1 (BioGRID) [PMID 33961781]; CCDC92 (BioGRID) [PMID 33961781]; CCT7 (BioGRID) [PMID 22939629]; CDC73 (BioGRID) [PMID 18687124, 33961781]; CFTR (IntAct/BioGRID) [PMID 26618866]; CHMP4B (BioGRID) [PMID 31586073]; CIT (BioGRID) [PMID 31586073]; CLIP4 (IntAct/BioGRID) [PMID 23414517]; CRYAB (BioGRID) [PMID 17590381]; CT55 (IntAct/BioGRID) [PMID 32296183]; CUL4A (BioGRID) [PMID 32235678]; CWF19L2 (IntAct/BioGRID) [PMID 32296183]; DDX6 (IntAct/BioGRID) [PMID 32296183]; DLST (IntAct/BioGRID) [PMID 29128334].
DES interacts with DSP (BioGRID/HPRD) [PMID 9261168]; DTNA (BioGRID) [PMID 20111909]; DUX1 (IntAct/BioGRID) [PMID 26816005]; DUX4 (IntAct/BioGRID) [PMID 26816005]; DUX4L9 (IntAct/BioGRID) [PMID 26816005]; DUX5 (BioGRID) [PMID 26816005]; DYSF (IntAct/BioGRID) [PMID 23414517]; ECT2 (BioGRID) [PMID 31586073]; EHHADH (IntAct/BioGRID) [PMID 25416956, 32296183]; ENO1 (IntAct/BioGRID) [PMID 23414517]; ERC1 (BioGRID) [PMID 33961781]; GAN (BioGRID) [PMID 33961781]; GFAP (IntAct/BioGRID) [PMID 28514442, 32296183, 32814053, 33961781, 34079125]; GLI1 (IntAct/BioGRID) [PMID 25609649]; GOLGA6L9 (IntAct/BioGRID) [PMID 32296183]; HADHB (BioGRID) [PMID 22939629]; HDAC6 (BioGRID) [PMID 35676659]; HNRNPUL1 (BioGRID) [PMID 22939629]; HSP90AA5P (BioGRID) [PMID 22939629]; HSPB1 (IntAct/BioGRID) [PMID 25277244]; HTT (IntAct) [PMID 32814053]; INA (BioGRID) [PMID 33961781]; ITSN1 (BioGRID) [PMID 22558309]; JPH3 (IntAct) [PMID 32814053]; JUN (IntAct) [PMID 25609649].
DES interacts with JUP (BioGRID) [PMID 22939629]; KIF14 (BioGRID) [PMID 31586073]; KIF1C (BioGRID) [PMID 33961781]; KIF20A (BioGRID) [PMID 31586073]; KIF23 (BioGRID) [PMID 31586073]; KLHL22 (BioGRID) [PMID 33961781]; KRT13 (IntAct/BioGRID) [PMID 32296183]; KRT15 (IntAct/BioGRID) [PMID 32296183]; KRT20 (IntAct/BioGRID) [PMID 32296183]; KRT33B (IntAct/BioGRID) [PMID 32296183]; KRT37 (IntAct/BioGRID) [PMID 32296183]; KRT73 (BioGRID) [PMID 33961781]; KRT75 (IntAct/BioGRID) [PMID 32296183]; LATS1 (BioGRID) [PMID 33961781]; LBX1 (IntAct/BioGRID) [PMID 32296183]; LENG1 (IntAct/BioGRID) [PMID 32296183]; LMO4 (IntAct/BioGRID) [PMID 32296183]; LONRF3 (IntAct/BioGRID) [PMID 32296183]; M1AP (IntAct/BioGRID) [PMID 32296183]; MAPKAPK2 (BioGRID) [PMID 15094067]; MECOM (BioGRID) [PMID 33961781]; MLH1 (IntAct/BioGRID) [PMID 20706999]; MOV10 (BioGRID) [PMID 22658674]; MRPS5 (BioGRID) [PMID 33961781]; MTM1 (IntAct) [PMID 21135508].
DES interacts with MYL6 (BioGRID) [PMID 22939629]; NEB (BioGRID/HPRD) [PMID 11309420, 12064939]; NEFL (IntAct/BioGRID) [PMID 26871637, 27107012, 32296183, 33961781]; NEFM (IntAct/BioGRID) [PMID 28514442, 33961781]; NEK6 (IntAct/BioGRID) [PMID 32296183]; NES (BioGRID) [PMID 33961781]; NSF (BioGRID) [PMID 33961781]; NUP88 (BioGRID) [PMID 33961781]; PABPC4 (BioGRID) [PMID 26816005]; PCBP1 (BioGRID) [PMID 35102251]; PDHA1 (IntAct/BioGRID) [PMID 29128334]; PIAS2 (IntAct/BioGRID) [PMID 32296183]; PIH1D2 (IntAct/BioGRID) [PMID 32296183]; PKD1 (HPRD) [PMID 11581269]; PLEKHA5 (IntAct/BioGRID) [PMID 20936779]; PMPCA (BioGRID) [PMID 33961781]; PMPCB (BioGRID) [PMID 33961781]; POLR2G (IntAct/BioGRID) [PMID 32296183]; PPL (IntAct/BioGRID) [PMID 32296183]; PPP1R18 (IntAct/BioGRID) [PMID 25416956, 30886144, 32296183]; PRC1 (BioGRID) [PMID 31586073]; PRKN (BioGRID) [PMID 35256949]; PRPH (IntAct/BioGRID) [PMID 32296183, 32814053, 33961781]; PTBP3 (IntAct) [PMID 22575643]; RAB27B (BioGRID) [PMID 33961781].
DES interacts with RBM39 (BioGRID) [PMID 28302793]; RNF214 (BioGRID) [PMID 33961781]; RNF4 (IntAct/BioGRID) [PMID 32296183]; ROCK1 (HPRD) [PMID 10574968]; RPL17 (BioGRID) [PMID 22939629]; RPL29 (BioGRID) [PMID 22939629]; RPL34 (BioGRID) [PMID 33961781]; RSPH6A (BioGRID) [PMID 33961781]; RTN1 (BioGRID) [PMID 33961781]; S100A1 (BioGRID/HPRD) [PMID 8641565]; S100B (HPRD) [PMID 10510252]; SAP18 (IntAct) [PMID 17353931]; SHBG (BIND/BioGRID/HPRD) [PMID 15862967]; SLC47A1 (BioGRID) [PMID 33961781]; SMURF2 (IntAct) [PMID 18157088]; SNAPIN (IntAct/BioGRID) [PMID 23414517]; SNRNP70 (BioGRID) [PMID 22939629]; SOD1 (IntAct/BioGRID) [PMID 29128334]; SP1 (BioGRID) [PMID 22266860]; SPATA22 (IntAct/BioGRID) [PMID 28514442, 33961781]; SPATA24 (BioGRID) [PMID 33961781]; SPRTN (BioGRID) [PMID 33567341]; SPTAN1 (BioGRID/HPRD) [PMID 2939097]; STAT1 (IntAct) [PMID 26966684]; SYCE1 (BioGRID) [PMID 33961781].
DES interacts with SYNC (IntAct/BioGRID/HPRD) [PMID 11694502, 28514442, 33961781]; SYNM (BioGRID/HPRD) [PMID 11353857, 33961781]; TCEA2 (IntAct/BioGRID) [PMID 32296183]; TFIP11 (IntAct/BioGRID) [PMID 32296183]; TRIM55 (BioGRID) [PMID 18157088]; TRIM63 (IntAct/BioGRID) [PMID 18157088]; TRIM7 (HPRD) [PMID 11916970]; TSPAN33 (BioGRID) [PMID 33961781]; TUBA8 (BioGRID) [PMID 25416956, 32296183]; UBE2I (BioGRID) [PMID 25416956]; USP11 (BioGRID) [PMID 33567341]; VCP (BioGRID) [PMID 31536960]; VIM (IntAct/BioGRID) [PMID 27107012, 28514442, 32296183, 33961781]; YES1 (IntAct/BioGRID) [PMID 32296183]; YWHAQ (BioGRID) [PMID 20618440]; YWHAZ (IntAct) [PMID 20618440]; ZMYM5 (IntAct/BioGRID) [PMID 32296183].